Organism: Mus musculus
Source: Alliance of Genome Resources curated wild-type expression
Aspect: anatomical structure

Genes expressed here (4):
- Krt5 (keratin 5): (TS20, RNA in situ)
- Krt6a (keratin 6A): (TS20, RNA in situ)
- Pcnt (pericentrin (kendrin)): (TS20, RNA in situ)
- Shh (sonic hedgehog signaling molecule): (TS20, RNA in situ) PMID:7589793

Further genes annotated to more specific terms (5):
Bmp4, Cdh1, Etv4, Ptch1, Trp63

Structure: caudal urogenital sinus
The caudal urogenital sinus (CUGS) (syn: primitive pelvic urethra) (TS:19-TS:20) is the posterior/caudal part of the urogenital sinus, including the urogenital sinus ridge, where the common nephric ducts/nephric ducts join the urogenital sinus. Comprised of the urogenital sinus ridge, rest of caudal urogenital sinus epithelium and surrounded by the caudal urogenital sinus mesenchyme. Becomes the pelvic urethra at TS:21, which together with the primitive bladder makes up the urogenital sinus.
Identifier: EMAPA:30879
Parent terms: part of urogenital sinus
Child terms with annotated genes: caudal urogenital sinus epithelium (2); caudal urogenital sinus mesenchyme (3)
